Ophrys sphegodes: curated Gene Ontology annotations
Source: UniProt-GOA
Evidence codes: IDA direct assay

stearoyl-[ACP] desaturase activity (molecular function, GO:0045300)
- SAD2 (Palmitoyl-[acyl-carrier-protein] 4-desaturase 2, chloroplastic): enables, IDA PMID:21436056

unsaturated fatty acid biosynthetic process (biological process, GO:0006636)
- SAD2: involved in, IDA PMID:21436056
